MP:0002693 abnormal pancreas physiology
Mus musculus, Enrichr library MGI Mammalian Phenotype 2017

Set type: genes associated with a phenotype

Genes (17):
Capn10, Clock, Col5a3, Eif2ak3, Fut1, Glis3, Homer1, Homer2, Ift88, INS, Lepr, Nkx2-2, REG1A, Cck, Slc26a6, Slc8a1, Ubr1
